Nucleoside diphosphate kinases (NUDK)
Drosophila melanogaster, FlyBase gene groups

Identifier: FBgg0001271
Parent terms: subgroup of Nucleobase-containing compound kinases (NUBCK)

Members (3):
- awd (abnormal wing discs)
- nmdyn-D7 (nmdyn-D7)
- nmdyn-D6 (nmdyn-D6)
